Organism: Homo sapiens
Source: Harmonizome dataset DISEASES Text-mining Gene-Disease Association Evidence Scores
Set type: disease
Association: gene-disease associations from automated text-mining of biomedical literature
Measurement: association by text-mining

Genes (183):
NR5A1, POMC, HSD3B1, TP53, IGF2, MRPL48, CYP11B2, FATE1, MLANA, TM7SF2, CYP11B1, CYP21A2, STAR, CTNNB1, ZNF367, SYP, REN, HSD3B2, INHA, SULT2A1, MEN1, NDUFS8, EIPR1, PRKAR1A, PDE11A,
MC2R, IGF1R, CDKN1C, FDX1, NPR1, GUCY2C, ASCL2, NPBWR1, DCUN1D1, GATA4, HK3, IL13RA2, SMUG1, ENO2, NAP1L4, CRH, CALB2, MIR210, SLC16A9, ATG4C, PRKAR1B, PLCB3, S100A3, NR0B1, CYP2W1,
GIP, GNAS, KCTD11, HOXC4, NPW, LHCGR, CHGA, IGF1, SGK3, HTR2B, MAP2K6, AKT1, CYP11A1, SLC7A4, DDB1, PHLDA2, GATA6, VNN1, HDAC10, CSNK2B, MTOR, F10, HSD17B6, ERCC1, TARBP2,
SCGB3A1, AXIN2, CYB5A, GHSR, PDE8B, TCF21, CYP17A1, DLEC1, IGFBP2, TKTL1, PHLDA1, NOTO, MMP25, BMP5, SGK1, MIRLET7D, LRP1B, NPPA, CYP2B6, NPB, ALOX15B, KCNQ1, TFE3, POR, SERPINA6,
PTER, KDM5C, SPRY2, FSHB, TBX2, STIL, CYP20A1, POU3F4, CCNB2, RET, GHRHR, ADM, UHRF1, PYCARD, PCNA, PRDX5, COX4I1, ATF1, RRM1, RNF31, DAXX, HINT1, GIPR, LIG3, NR2F2,
CD99, INS, EPHA7, ACADVL, SUFU, ADH1A, CCN3, HSD11B2, C2, IL1R2, SMAD2, ALOX15, HRH3, CCNE2, MSH2, JAG1, MIR100, PTCH1, KCNJ5, MT3, CHGB, CALM3, CALM2, VDAC1, BAD,
NR4A2, CALM1, AFP, CAMK2B, SPRY1, HRH4, ITGA3, FGF9, KITLG, ASPN, ADRA2A, CREB1, VIPR1, NCOA1, HMGA1, CBL, SP1, TYRO3, BIRC5, DECR1, PTEN, NF1, BBC3, MAP3K20, NR4A1,
MIB1, AIP, CXCL14, DSC3, HCK, RASSF1, FGR, PAX8

Gene list: adrenal cortex cancer
